amine transmembrane transporter activity
Macaca mulatta, Gene Ontology annotations

Enables the transfer of amines, including polyamines, from one side of a membrane to the other. Amines are organic compounds that are weakly basic in character and contain an amino (-NH2) or substituted amino group.

Identifier: GO:0005275
Synonyms: amine/polyamine transmembrane transporter activity; amino acid-polyamine transmembrane transporter activity
Parent terms: is a transmembrane transporter activity
Child terms with annotated genes: methylammonium transmembrane transporter activity (2); ethanolamine transmembrane transporter activity (4)
Aspect: molecular function
Evidence codes: IEA electronic annotation

Genes annotated directly (2):
- SLC22A16 (solute carrier family 22 member 16): enables, IEA
- SLC22A2 (solute carrier family 22 member 2): enables, IEA

Further genes annotated to more specific terms (6):
- SLC44A2 (solute carrier family 44 member 2)
- RHAG (Rh associated glycoprotein)
- FLVCR1 (FLVCR choline and heme transporter 1)
- SLC44A1 (solute carrier family 44 member 1)
- FLVCR2 (FLVCR heme transporter 2)
- AQP8 (aquaporin 8)
